# sex determination (GO:0007530)

Organism: Drosophila melanogaster
Source: FlyEnrichr library GO Biological Process GeneRIF
Set type: genes linked to the term through PubMed papers that mention both

Genes (12):
- 192347
- chinmo (Chronologically inappropriate morphogenesis)
- Dll (Distal-less)
- dsx (doublesex)
- en (engrailed)
- fru (fruitless)
- Ilp7 (Insulin-like peptide 7)
- Phf7 (PHD finger protein 7)
- Scr (Sex combs reduced)
- ssx (sister-of-Sex-lethal)
- tra (transformer)
- tra2 (transformer 2)
